Organism: Homo sapiens
Source: miEAA, GO Annotations indirect mature

microRNAs (68):
- hsa-let-7g-5p
- hsa-miR-548j-3p
- hsa-miR-15b-5p
- hsa-miR-6881-3p
- hsa-miR-4500
- hsa-miR-155-5p
- hsa-miR-202-3p
- hsa-miR-195-5p
- hsa-miR-513a-5p
- hsa-miR-27a-3p
- hsa-miR-6715a-3p
- hsa-miR-330-3p
- hsa-miR-548ae-3p
- hsa-miR-4723-3p
- hsa-miR-21-5p
- hsa-miR-144-3p
- hsa-miR-130b-5p
- hsa-let-7d-5p
- hsa-miR-497-5p
- hsa-miR-4638-3p
- hsa-miR-16-5p
- hsa-let-7a-5p
- hsa-miR-3681-3p
- hsa-miR-670-3p
- hsa-miR-4310
- hsa-miR-424-5p
- hsa-miR-196a-5p
- hsa-let-7e-5p
- hsa-miR-6873-3p
- hsa-miR-7111-3p
- hsa-miR-4753-3p
- hsa-miR-27b-3p
- hsa-miR-382-3p
- hsa-miR-193b-3p
- hsa-miR-548ah-3p
- hsa-miR-548x-3p
- hsa-miR-7157-5p
- hsa-miR-186-5p
- hsa-miR-6780a-3p
- hsa-miR-181a-5p
- hsa-miR-218-5p
- hsa-let-7b-5p
- hsa-miR-6817-3p
- hsa-miR-548aq-3p
- hsa-miR-101-3p
- hsa-let-7f-5p
- hsa-let-7i-5p
- hsa-miR-4458
- hsa-miR-1238-3p
- hsa-miR-548am-3p
- hsa-miR-541-5p
- hsa-miR-216a-3p
- hsa-miR-103a-3p
- hsa-miR-107
- hsa-miR-6769b-3p
- hsa-miR-98-5p
- hsa-miR-7110-3p
- hsa-miR-136-3p
- hsa-miR-3183
- hsa-let-7c-5p
- hsa-miR-6838-5p
- hsa-miR-3690
- hsa-miR-196b-5p
- hsa-miR-582-5p
- hsa-miR-548aj-3p
- hsa-miR-369-5p
- hsa-miR-15a-5p
- hsa-miR-128-3p

microRNA set: definitive erythrocyte differentiation (GO:0060318)
